# cellular response to phorbol 13-acetate 12-myristate

Organism: Macaca mulatta
Source: Gene Ontology annotations
Aspect: biological process
Evidence codes: IEA electronic annotation

Any process that results in a change in state or activity of a cell (in terms of movement, secretion, enzyme production, gene expression, etc.) as a result of a phorbol 13-acetate 12-myristate stimulus.

Genes annotated directly (3):
- ADAM15 (ADAM metallopeptidase domain 15): involved in, IEA
- MAP4K1 (mitogen-activated protein kinase kinase kinase kinase 1): involved in, IEA
- SPHK2 (sphingosine kinase 2): involved in, IEA

Identifier: GO:1904628
Synonyms: cellular response to phorbol 12-tetradecanoate 13-acetate; cellular response to response to PMA; cellular response to tetradecanoylphorbol acetate; cellular response to TPA
Parent terms: is a cellular response to lipid; is a cellular response to alcohol; is a cellular response to ketone; is a response to phorbol 13-acetate 12-myristate
